LIMK2 (LIM domain kinase 2)
Homo sapiens, KEA3, prePPI library

Content: binding partners predicted by PrePPI

Interacting proteins (405):
PKN2, NEK7, MAPK1, SGK1, CAMKK1, BRSK1, CAMK1G, PHKG1, MAP4K4, MAP3K14, LIMK2, PSKH1, CSNK1A1, AKT3, ATP1B1, ATP1A1, EP300, NOTCH1, STK32B, PRKD1, LMTK1, DAPK2, RPS6KA6, RPS6KA4, MBP,
RIPK1, ATP5MK, MAP3K6, STK25, DMPK, MPZL3, TRAF6, ALK, EZR, ERBB3, MYLK, CDK11A, YWHAE, NIM1K, LTK, ACVR1, TGFBR1, CTNNB1, PSKH2, CCNB1, ABL1, MAP4K5, MAPK8, MAP3K12, MARK4,
CSNK1G2, MKNK2, HIPK2, ULK2, PIM3, SUMO1, LATS1, MAP2K1, KSR2, SLC25A1, RET, CDC42BPB, CDK3, CCNG2, IRAK2, CFL1, PPFIA1, CDK9, TRIO, CDK5, ACVR1B, PIM2, NRBP1, CDK18, MAP3K3,
PRKAR2A, SIK3, TSSK6, HSPB1, NUAK2, ROCK1, TRIB2, PRKCQ, UNC119, MINK1, CAMK2G, SNRK, BCR, CASK, AURKA, STK4, CDC42BPA, SIK1, CDK11B, KIT, ITPR3, TYK2, TAOK2, PRKACA, IKBKE,
MAPK4, CAMK1, CDK4, RPS6KA2, MAP3K21, FKBP5, CCNA1, WNK3, PLK2, SMAD3, BLK, EIF2AK1, MAPK11, PRKG1, JAK2, EPHA2, HCK, STAT1, STK40, MTMR6, DCLK1, SFN, MYC, MKNK1, PRKCD,
CCND3, RCN2, HSP90B1, KLF6, DOCK5, NRK, BTK, MAPKAPK3, MACF1, LCK, BRAF, MAP2K3, CDK5R1, RYK, MAPKAPK5, GSK3A, PRKCZ, CHUK, HSPA4, STK35, MATK, MAPKAPK2, PRKCH, BMX, GRK4,
CILK1, CDKL1, MYLK2, GRK6, UBE2D3, NEK3, PKN3, STK38L, FES, ILK, PARD3, FYN, SOCS3, CIT, NEK8, AKT1, LYN, MOS, YES1, GRK2, PPFIA4, PLK1, PRKACB, PRKCA, YWHAG,
PIM1, KALRN, ARAF, PAK4, GSN, MAP3K10, NEK4, CCND2, MAST3, PML, CDK8, AAK1, MAP4K2, MAP3K1, YWHAQ, MAP3K4, FGR, PTK2B, RPS6KA3, TUBA4A, EPS8L1, STK26, RPS6KB2, PAK2, MAPK12,
OXSR1, PACSIN1, RIPK3, CDK13, RUVBL2, CSNK1D, CSNK2A1, MAP3K15, CAMKK2, EMD, TRIM21, LIMK1, PRKD2, MAP4K1, PRKAA1, STK38, PAK6, CDKL2, LNX1, SLC25A13, KDM6B, CSNK2B, WNK2, NRBP2, MARK2,
HIPK3, BUB1B, LMNA, SOCS1, NEK5, PAK1, INSR, MAPK3, BAG2, IRAK1, PRKG2, AKTIP, TEC, DNAJA1, RAF1, TSSK1B, PAK5, SRPK2, MAPK8IP3, MASTL, FGFR2, TNK2, ERN2, YWHAB, TAOK3,
MAPK6, TK1, CAMK2A, KSR1, HIPK1, GRK1, SYK, IKBKB, NEK6, STK32C, CDK14, EPHB4, BMPR1B, MAST4, MLKL, ULK1, PRKCB, CCNT1, MAPK14, MAP3K2, PIK3R4, CSK, SHC1, ANKK1, MAP3K8,
CDK1, NEK11, EGFR, NUAK1, MAPK13, PTK7, SGK2, H1-1, SLC25A22, BMPR2, PRKD3, MAP3K11, STK24, GRK7, SRPK1, MAP2K7, DCLK2, WNK4, AURKC, CDC42BPG, SCYL1, DAPK3, TRIM28, NEK1, NEK10,
PHKG2, PRKCG, VCP, MAP3K5, RAD23B, PTK2, BRSK2, RNF2, CCNF, RB1, STK3, HSPA8, GRK5, TSSK4, CCND1, HSP90AA1, NEK9, MELK, RCN1, CAMK1D, JAK1, RPS6KB1, MARK3, CSNK2A2, JAK3,
PLK4, PTPN11, DNAJA2, MAP3K19, DCLK3, CALU, EPHA1, STK32A, PRKAA2, TRIB1, ABL2, CCNG1, RIPK2, EEF2, RPS6KA1, STK11, PKMYT1, CCNYL1, OTX1, DAPK1, CHEK1, CAMK2D, LATS2, MAP4K3, ITK,
ELAVL1, ATM, GRB2, GAB2, PRKACG, MAP3K13, IGF1R, PLK3, GUCY2C, STAT3, PXN, TRIB3, TESK1, CDK7, MAP3K7, MAST2, ERBB2, SPEG, HSP90AB1, RERE, RPS6KA5, STRADA, PRKCE, STK17B, SIK2,
ULK4, KLF4, ARRB2, MAP2K5, FN1, GSK3B, MAPK7, MARK1, SCYL2, MAK, CSNK2A3, TTK, PDPK1, PAK3, PRKCI, STK17A, CSNK1E, YY1, PKN1, PRKX, TLK2, CDK2, BRCA1, CDK10, PKM,
EIF4A1, STK36, MAST1, CDC37, SRC
